Organism: Bos taurus
Source: Gene Ontology annotations
Aspect: biological process
Evidence codes: IEA electronic annotation

Genes annotated directly (1):
- SCRIB (scribble planar cell polarity protein): involved in, IEA

Further genes annotated to more specific terms (7):
RHOA NHERF1 CDC42 MSN MYO9A SYNE4 SH3BP1

GO term: establishment of apical/basal cell polarity
The specification and formation of the polarity of a cell along its apical/basal axis.
Identifier: GO:0035089
Parent terms: is a establishment or maintenance of apical/basal cell polarity; is a establishment of monopolar cell polarity
Child terms with annotated genes: establishment of epithelial cell apical/basal polarity (7)
